LINC01800
Homo sapiens, Enrichr library lncHUB lncRNA Co-Expression

Set type: genes whose expression correlates most with the named gene across public RNA-seq samples
Resource: https://amp.pharm.mssm.edu/lnchub/

Genes (99):
- ARHGAP25 (Rho GTPase activating protein 25)
- ARHGAP30 (Rho GTPase activating protein 30)
- ARHGAP9 (Rho GTPase activating protein 9)
- ARL5C (ARF like GTPase 5C)
- ARRDC5 (arrestin domain containing 5)
- ATG16L2 (autophagy related 16 like 2)
- BTBD18 (BTB domain containing 18)
- BTK (Bruton tyrosine kinase)
- C11orf21 (chromosome 11 open reading frame 21)
- C16orf54 (chromosome 16 open reading frame 54)
- CARD8 (caspase recruitment domain family member 8)
- CCDC62 (coiled-coil domain containing 62)
- CD180 (CD180 molecule)
- CD33 (CD33 molecule)
- CD37 (CD37 molecule)
- CD79B (CD79b molecule)
- CIITA (class II major histocompatibility complex transactivator)
- CLEC12B (C-type lectin domain family 12 member B)
- CLEC4C (C-type lectin domain family 4 member C)
- CNR2 (cannabinoid receptor 2)
- CNTRL (centriolin)
- CORO1A (coronin 1A)
- DCANP1 (dendritic cell associated nuclear protein 1)
- DNHD1 (dynein heavy chain domain 1)
- DOCK2 (dedicator of cytokinesis 2)
- DOCK8 (dedicator of cytokinesis 8)
- DOK3 (docking protein 3)
- EAF2 (ELL associated factor 2)
- EMB (embigin)
- EVI2B (ecotropic viral integration site 2B)
- FUT7 (fucosyltransferase 7)
- GAB3 (GRB2 associated binding protein 3)
- GAPT (GRB2 binding adaptor protein, transmembrane)
- GMIP (GEM interacting protein)
- GOLGA8H (golgin A8 family member H)
- GOLGA8J (golgin A8 family member J)
- GOLGA8K (golgin A8 family member K)
- GOLGA8M (golgin A8 family member M)
- GOLGA8N (golgin A8 family member N)
- GOLGA8O (golgin A8 family member O)
- GOLGA8Q (golgin A8 family member Q)
- GOLGA8R (golgin A8 family member R)
- GOLGA8S (golgin A8 family member S)
- GOLGA8T (golgin A8 family member T)
- GRAPL (GRB2 related adaptor protein like)
- HSH2D (hematopoietic SH2 domain containing)
- HVCN1 (hydrogen voltage gated channel 1)
- IKZF1 (IKAROS family zinc finger 1)
- IL4 (interleukin 4)
- INPP5D (inositol polyphosphate-5-phosphatase D)
- INTS6L (integrator complex subunit 6 like)
- IRF8 (interferon regulatory factor 8)
- ITGAL (integrin subunit alpha L)
- KLHL6 (kelch like family member 6)
- LAIR1 (leukocyte associated immunoglobulin like receptor 1)
- LAT2 (linker for activation of T cells family member 2)
- LYL1 (LYL1 basic helix-loop-helix family member)
- MAP4K1 (mitogen-activated protein kinase kinase kinase kinase 1)
- MILR1 (mast cell immunoglobulin like receptor 1)
- MS4A4E (membrane spanning 4-domains A4E)
- MYO1F (myosin IF)
- NCF1 (neutrophil cytosolic factor 1)
- NCF4 (neutrophil cytosolic factor 4)
- NCKAP1L (NCK associated protein 1 like)
- NLRP3 (NLR family pyrin domain containing 3)
- NUTM2G (NUT family member 2G)
- P2RX1 (purinergic receptor P2X 1)
- P2RY8 (P2Y receptor family member 8)
- PARP15 (poly(ADP-ribose) polymerase family member 15)
- PARVG (parvin gamma)
- PIK3CG (phosphatidylinositol-4,5-bisphosphate 3-kinase catalytic subunit gamma)
- PLCB2 (phospholipase C beta 2)
- PLEK (pleckstrin)
- POU2F2 (POU class 2 homeobox 2)
- PTPN7 (protein tyrosine phosphatase non-receptor type 7)
- RASGRP2 (RAS guanyl releasing protein 2)
- RNASE2 (ribonuclease A family member 2)
- RUNX2 (RUNX family transcription factor 2)
- S100Z (S100 calcium binding protein Z)
- SASH3 (SAM and SH3 domain containing 3)
- SHISAL2A (shisa like 2A)
- SLC26A8 (solute carrier family 26 member 8)
- SNX20 (sorting nexin 20)
- SPATC1 (spermatogenesis and centriole associated 1)
- SPMIP7 (sperm microtubule inner protein 7)
- SPNS3 (SPNS lysolipid transporter 3, sphingosine-1-phosphate (putative))
- SRGN (serglycin)
- TASL (TLR adaptor interacting with endolysosomal SLC15A4)
- TEC (tec protein tyrosine kinase)
- TIFAB (TIFA inhibitor)
- TNFRSF17 (TNF receptor superfamily member 17)
- TRIM42 (tripartite motif containing 42)
- TTC24 (tetratricopeptide repeat domain 24)
- VAV1 (vav guanine nucleotide exchange factor 1)
- WAS (WASP actin nucleation promoting factor)
- WDFY2 (WD repeat and FYVE domain containing 2)
- WDFY4 (WDFY family member 4)
- WDR49 (WD repeat domain 49)
- ZC3H12D (zinc finger CCCH-type containing 12D)
